Organism: Homo sapiens
Source: Harmonizome dataset PFOCR Pathway Figure Associations 2024
Set type: pathway
Association: protein-pathway associations extracted from figures in published literature
Measurement: association by literature curation

Genes (10):
- APC (APC regulator of Wnt signaling pathway)
- ATM (ATM serine/threonine kinase)
- EGFR (epidermal growth factor receptor)
- MDM2 (MDM2 proto-oncogene)
- MTOR (mechanistic target of rapamycin kinase)
- NF1 (neurofibromin 1)
- STK11 (serine/threonine kinase 11)
- TP53 (tumor protein p53)
- TSC1 (TSC complex subunit 1)
- TSC2 (TSC complex subunit 2)

Gene set: PMC10297136__F3
Signal pathways associated with lung adenocarcinoma (Pathway Figure Optical Character Recognition, )
Study: PMC10297136
Link: https://pfocr.wikipathways.org/figures/PMC10297136__F3.html
